# negative regulation of mitophagy (GO:1901525)

Organism: Rattus norvegicus
Source: miEAA, GO Annotations indirect mature

microRNAs (5):
rno-miR-181a-5p, rno-miR-30a-5p, rno-miR-30b-5p, rno-miR-30c-5p, rno-miR-34a-5p
